glyceraldehyde-3-phosphate biosynthetic process
Sus scrofa, Gene Ontology annotations

The chemical reactions and pathways resulting in the formation of glyceraldehyde-3-phosphate, an important intermediate in glycolysis.

Identifier: GO:0046166
Synonyms: glyceraldehyde 3-phosphate biosynthesis; glyceraldehyde 3-phosphate biosynthetic process; glyceraldehyde-3-phosphate anabolism; glyceraldehyde-3-phosphate biosynthesis; glyceraldehyde-3-phosphate formation; glyceraldehyde-3-phosphate synthesis
Parent terms: is a glyceraldehyde-3-phosphate metabolic process; is a aldehyde biosynthetic process; is a organophosphate biosynthetic process; is a carbohydrate derivative biosynthetic process
Aspect: biological process
Evidence codes: IBA biological aspect of ancestor; IEA electronic annotation; ISS sequence or structural similarity

Genes annotated directly (3):
- TPI1 (triosephosphate isomerase 1): involved in, IBA; IEA; ISS
- SLC25A10 (solute carrier family 25 member 10): involved in, IEA
- PCK1 (phosphoenolpyruvate carboxykinase 1): involved in, IEA
